# SLITRK1

Organism: Homo sapiens
Source: miEAA, miRTarBase mature

microRNAs (2):
- hsa-miR-24-1-5p
- hsa-miR-335-5p
